# L-aspartate transmembrane transport

Organism: Aspergillus nidulans FGSC A4
Source: Gene Ontology annotations
Aspect: biological process
Evidence codes: IDA direct assay; IEA electronic annotation; IMP mutant phenotype

The directed movement of L-aspartate across a membrane by means of some agent such as a transporter or a pore.

Genes annotated directly (3):
- ANIA_06118 (dicarboxylic amino acid permease agtA): acts upstream of or within, IDA PMID:19168757; IDA PMID:4590000; IMP PMID:19168757
- ANIA_10172 (putative mitochondrial 2-oxodicarboxylate carrier protein): involved in, IEA
- ANIA_08785 (citrin): involved in, IEA

Identifier: GO:0070778
Parent terms: is a aspartate transmembrane transport; is a L-alpha-amino acid transmembrane transport
